# CHST11

Organism: Homo sapiens
Source: miEAA, miRTarBase mature

microRNAs (23):
- hsa-miR-7106-5p
- hsa-miR-147a
- hsa-miR-185-5p
- hsa-miR-6510-5p
- hsa-miR-6825-5p
- hsa-miR-8085
- hsa-miR-6818-5p
- hsa-miR-6783-5p
- hsa-miR-4644
- hsa-miR-574-5p
- hsa-miR-6761-5p
- hsa-miR-6867-5p
- hsa-miR-6125
- hsa-miR-3185
- hsa-miR-4719
- hsa-miR-186-5p
- hsa-miR-7154-3p
- hsa-miR-4306
- hsa-miR-98-5p
- hsa-miR-6824-5p
- hsa-miR-6731-5p
- hsa-miR-135b-3p
- hsa-miR-1-3p
